H3-H4 histone complex chaperone activity
Dictyostelium discoideum, Gene Ontology annotations

A histone chaperone that carries a H3-H4 histone complex.

Identifier: GO:0000510
Synonyms: H3-H4 histone carrier activity
Parent terms: is a histone chaperone activity
Aspect: molecular function
Evidence codes: IBA biological aspect of ancestor

Genes annotated directly (3):
- DDB_G0290301 (hypothetical protein): enables, IBA
- DDB_G0283973 (hypothetical protein): enables, IBA
- DDB_G0287815 (hypothetical protein): enables, IBA
